Gene list: ammonium channel activity
Species: Homo sapiens
Database: Harmonizome dataset GO Molecular Function Annotations 2025
Link: http://amigo.geneontology.org/amigo/term/GO:0008519
Set type: molecular function
Association: gene-molecular function associations from curated gene annotations
Measurement: association by literature curation

Genes (9):
AQP6, AQP8, MINDY4, RHAG, RHBG, RHCE, RHCG, RHD, SLC12A2
